positive regulation of synaptic plasticity
Homo sapiens, Harmonizome dataset GO Biological Process Annotations 2023

A process that increases synaptic plasticity, the ability of synapses to change as circumstances require. They may alter function, such as increasing or decreasing their sensitivity, or they may increase or decrease in actual numbers. (Gene Ontology, GO_0031915)

Link: http://amigo.geneontology.org/amigo/term/GO_0031915
Set type: biological process
Association: gene-biological process associations from curated gene annotations
Measurement: association by literature curation

Genes (7):
- DBN1 (drebrin 1)
- ANAPC2 (anaphase promoting complex subunit 2)
- ADCY8 (adenylate cyclase 8)
- CDC20 (cell division cycle 20)
- CPLX2 (complexin 2)
- EPHB2 (EPH receptor B2)
- NEUROD2 (neuronal differentiation 2)
